Organism: Mus musculus
Source: Mouse Genome Informatics, Mammalian Phenotype annotations of single-gene genotypes

Genes whose perturbation gives this phenotype (1):
- Rfx4 (regulatory factor X, 4 (influences HLA class II expression)): Rfx4<m269Asp>/Rfx4<m269Asp> PMID:19887680

Phenotype: abnormal spinal cord motile cilium morphology
any structural anomaly of the tiny, motile hair-like projections from the epithelial cells that line the central canal of the spinal cord, which beat in concert and to move cerebrospinal fluid
Identifier: MP:0011058
Synonyms: abnormal spinal cord motile cilia morphology
Parent terms: is a abnormal spinal cord ependymal layer morphology; is a abnormal ependyma motile cilium morphology
